Organism: Homo sapiens
Source: Harmonizome dataset Sanger Dependency Map Cancer Cell Line Proteomics
Set type: cell line
Association: gene-cell line associations by differential expression of genes across cell lines
Measurement: protein expression by mass spectrometry

Higher abundance (99):
- ACTR3 (actin related protein 3)
- ANAPC16 (anaphase promoting complex subunit 16)
- ANAPC7 (anaphase promoting complex subunit 7)
- ARGLU1 (arginine and glutamate rich 1)
- ARHGDIB (Rho GDP dissociation inhibitor beta)
- ARHGEF7 (Rho guanine nucleotide exchange factor 7)
- ARID1A (AT-rich interaction domain 1A)
- ARPC2 (actin related protein 2/3 complex subunit 2)
- ARPC3 (actin related protein 2/3 complex subunit 3)
- ARPC5 (actin related protein 2/3 complex subunit 5)
- AVEN (apoptosis and caspase activation inhibitor)
- BCL2L11 (BCL2 like 11)
- BCR (BCR activator of RhoGEF and GTPase)
- BID (BH3 interacting domain death agonist)
- CASP7 (caspase 7)
- CAT (catalase)
- CBFB (core-binding factor subunit beta)
- CCDC43 (coiled-coil domain containing 43)
- CDK2AP1 (cyclin dependent kinase 2 associated protein 1)
- CDK6 (cyclin dependent kinase 6)
- CDKN2AIP (CDKN2A interacting protein)
- CHD4 (chromodomain helicase DNA binding protein 4)
- CLMN (calmin)
- CNN2 (calponin 2)
- COPS7B (COP9 signalosome subunit 7B)
- CTCF (CCCTC-binding factor)
- DNAJC9 (DnaJ heat shock protein family (Hsp40) member C9)
- EARS2 (glutamyl-tRNA synthetase 2, mitochondrial)
- EEFSEC (eukaryotic elongation factor, selenocysteine-tRNA specific)
- ELF1 (E74 like ETS transcription factor 1)
- ELF2 (E74 like ETS transcription factor 2)
- ELP5 (elongator acetyltransferase complex subunit 5)
- EML3 (EMAP like 3)
- FKBP5 (FKBP prolyl isomerase 5)
- FTSJ1 (FtsJ RNA 2'-O-methyltransferase 1)
- GABPA (GA binding protein transcription factor subunit alpha)
- GMPPA (GDP-mannose pyrophosphorylase A)
- GNB1L (G protein subunit beta 1 like)
- GPD2 (glycerol-3-phosphate dehydrogenase 2)
- GTF2A2 (general transcription factor IIA subunit 2)
- GTSE1 (G2 and S-phase expressed 1)
- HEMGN (hemogen)
- HNRNPA0 (heterogeneous nuclear ribonucleoprotein A0)
- HSPG2 (heparan sulfate proteoglycan 2)
- IKZF2 (IKAROS family zinc finger 2)
- ITGAV (integrin subunit alpha V)
- LIMS1 (LIM zinc finger domain containing 1)
- LSM8 (LSM8 homolog, U6 small nuclear RNA associated)
- MAPK14 (mitogen-activated protein kinase 14)
- MAPKAPK2 (MAPK activated protein kinase 2)
- MAX (MYC associated transcriptional regulator X)
- MMRN1 (multimerin 1)
- MUC5B (mucin 5B, oligomeric mucus/gel-forming)
- MYO18A (myosin XVIIIA)
- MZT2A (mitotic spindle organizing protein 2A)
- NFYC (nuclear transcription factor Y subunit gamma)
- NIBAN2 (niban apoptosis regulator 2)
- NUP214 (nucleoporin 214)
- PARN (poly(A)-specific ribonuclease)
- PDCL (phosducin like)
- PGM2 (phosphoglucomutase 2)
- PITX1 (paired like homeodomain 1)
- PLA2G4A (phospholipase A2 group IVA)
- PLD2 (phospholipase D2)
- PPM1B (protein phosphatase, Mg2+/Mn2+ dependent 1B)
- PRKRA (protein activator of interferon induced protein kinase EIF2AK2)
- RAC2 (Rac family small GTPase 2)
- RAP1GDS1 (Rap1 GTPase-GDP dissociation stimulator 1)
- RHOA (ras homolog family member A)
- RNASEH2A (ribonuclease H2 subunit A)
- RNASEH2C (ribonuclease H2 subunit C)
- RPIA (ribose 5-phosphate isomerase A)
- RPS6KA4 (ribosomal protein S6 kinase A4)
- S100A4 (S100 calcium binding protein A4)
- SETDB1 (SET domain bifurcated histone lysine methyltransferase 1)
- SLC39A11 (solute carrier family 39 member 11)
- SLC44A1 (solute carrier family 44 member 1)
- SPIN1 (spindlin 1)
- STAMBPL1 (STAM binding protein like 1)
- STIM2 (stromal interaction molecule 2)
- SUMO1 (small ubiquitin like modifier 1)
- SUMO3 (small ubiquitin like modifier 3)
- TELO2 (telomere maintenance 2)
- TESC (tescalcin)
- TFRC (transferrin receptor)
- THYN1 (thymocyte nuclear protein 1)
- TOX (thymocyte selection associated high mobility group box)
- TPP2 (tripeptidyl peptidase 2)
- TPRKB (TP53RK binding protein)
- TRAF2 (TNF receptor associated factor 2)
- TRDC (T cell receptor delta constant)
- TRPV2 (transient receptor potential cation channel subfamily V member 2)
- TSLIG3B (tRNA splicing ligase complex subunit 3B)
- USF1 (upstream transcription factor 1)
- VASP (vasodilator stimulated phosphoprotein)
- WIPF1 (WAS/WASL interacting protein family member 1)
- WNK1 (WNK lysine deficient protein kinase 1)
- ZNF384 (zinc finger protein 384)
- ZRANB2 (zinc finger RANBP2-type containing 2)

Lower abundance (97):
- BRIX1 (biogenesis of ribosomes BRX1)
- UQCRC2 (ubiquinol-cytochrome c reductase core protein 2)
- IGHVII-60-1 (immunoglobulin heavy variable (II)-60-1 (pseudogene))
- MRPL41 (mitochondrial ribosomal protein L41)
- FKBP10 (FKBP prolyl isomerase 10)
- MRPL13 (mitochondrial ribosomal protein L13)
- NDUFA10 (NADH:ubiquinone oxidoreductase subunit A10)
- RABGGTB (Rab geranylgeranyltransferase subunit beta)
- FAM193B (family with sequence similarity 193 member B)
- UTP20 (UTP20 small subunit processome component)
- MRPL43 (mitochondrial ribosomal protein L43)
- RPL7L1 (ribosomal protein L7 like 1)
- MRPS6 (mitochondrial ribosomal protein S6)
- ACAD9 (acyl-CoA dehydrogenase family member 9)
- PMPCB (peptidase, mitochondrial processing subunit beta)
- DDX28 (DEAD-box helicase 28)
- MRPL12 (mitochondrial ribosomal protein L12)
- MRPS22 (mitochondrial ribosomal protein S22)
- RSL1D1 (ribosomal L1 domain containing 1)
- MRPL47 (mitochondrial ribosomal protein L47)
- PYCR2 (pyrroline-5-carboxylate reductase 2)
- FASTKD5 (FASTK mitochondrial RNA regulator 5)
- MRPL39 (mitochondrial ribosomal protein L39)
- NOL7 (nucleolar protein 7)
- EBNA1BP2 (EBNA1 binding protein 2)
- SDHA (succinate dehydrogenase complex flavoprotein subunit A)
- NLN (neurolysin)
- LOC102724978
- AGTRAP (angiotensin II receptor associated protein)
- MRPS23 (mitochondrial ribosomal protein S23)
- GTPBP10 (GTP binding protein 10)
- ATP6AP1 (ATPase H+ transporting accessory protein 1)
- IMP3 (IMP U3 small nucleolar ribonucleoprotein 3)
- PAM16 (presequence translocase associated motor 16)
- OR52N2 (olfactory receptor family 52 subfamily N member 2)
- MRPL32 (mitochondrial ribosomal protein L32)
- CANX (calnexin)
- TRAP1 (TNF receptor associated protein 1)
- NOP16 (NOP16 nucleolar protein)
- WDR36 (WD repeat domain 36)
- MRPL38 (mitochondrial ribosomal protein L38)
- MRPL28 (mitochondrial ribosomal protein L28)
- MRPL18 (mitochondrial ribosomal protein L18)
- ESF1 (ESF1 nucleolar pre-rRNA processing protein)
- MRPL40 (mitochondrial ribosomal protein L40)
- NUCLEOLINP2 (nucleolin pseudogene 2)
- ATP6V0D1 (ATPase H+ transporting V0 subunit d1)
- NDUFB11 (NADH:ubiquinone oxidoreductase subunit B11)
- DIDO1 (death inducer-obliterator 1)
- RHOT2 (ras homolog family member T2)
- LOC105371745
- NDUFB4 (NADH:ubiquinone oxidoreductase subunit B4)
- NFS1 (NFS1 cysteine desulfurase)
- MRPS27 (mitochondrial ribosomal protein S27)
- MRPL19 (mitochondrial ribosomal protein L19)
- CEBPZ (CCAAT enhancer binding protein zeta)
- AK2 (adenylate kinase 2)
- MNAT1 (MNAT1 component of CDK activating kinase)
- LMNA (lamin A/C)
- HINT3 (histidine triad nucleotide binding protein 3)
- PRKACA (protein kinase cAMP-activated catalytic subunit alpha)
- DCUN1D5 (defective in cullin neddylation 1 domain containing 5)
- UQCRC1 (ubiquinol-cytochrome c reductase core protein 1)
- VDAC1 (voltage dependent anion channel 1)
- LOC105374084
- DNAJA3 (DnaJ heat shock protein family (Hsp40) member A3)
- RBBP5 (RB binding protein 5, histone lysine methyltransferase complex subunit)
- ANXA5 (annexin A5)
- FAM20B (FAM20B glycosaminoglycan xylosylkinase)
- PMPCA (peptidase, mitochondrial processing subunit alpha)
- MRPS16 (mitochondrial ribosomal protein S16)
- MRPS18B (mitochondrial ribosomal protein S18B)
- MRPL27 (mitochondrial ribosomal protein L27)
- LOC105373349 (uncharacterized LOC105373349)
- TUFM (Tu translation elongation factor, mitochondrial)
- TTC33 (tetratricopeptide repeat domain 33)
- FTSJ3 (FtsJ RNA 2'-O-methyltransferase 3)
- HOXA10 (homeobox A10)
- MRPL23 (mitochondrial ribosomal protein L23)
- MRPL9 (mitochondrial ribosomal protein L9)
- MRPS9 (mitochondrial ribosomal protein S9)
- SDHB (succinate dehydrogenase complex iron sulfur subunit B)
- IGF2BP3 (insulin like growth factor 2 mRNA binding protein 3)
- LOC105377427
- LOC440792
- MRPS34 (mitochondrial ribosomal protein S34)
- MRPL50 (mitochondrial ribosomal protein L50)
- CYC1 (cytochrome c1)
- CTNNB1 (catenin beta 1)
- NDUFV1 (NADH:ubiquinone oxidoreductase core subunit V1)
- BAIAP2 (BAR/IMD domain containing adaptor protein 2)
- KNOP1 (lysine rich nucleolar protein 1)
- RRP12 (ribosomal RNA processing 12 homolog)
- UQCRQ (ubiquinol-cytochrome c reductase complex III subunit VII)
- EHBP1 (EH domain binding protein 1)
- RRS1 (regulator of ribosome synthesis 1)
- NDUFB10 (NADH:ubiquinone oxidoreductase subunit B10)

Gene list: LOUCY
Link: https://cellmodelpassports.sanger.ac.uk/passports/SIDM00342
